Phaseolus vulgaris: curated Gene Ontology annotations
Source: UniProt-GOA
Evidence codes: EXP inferred from experiment; IDA direct assay; IMP mutant phenotype; ISS sequence or structural similarity; NAS non-traceable author statement; TAS traceable author statement

cytokinin metabolic process (biological process, GO:0009690)
- ZOX1 (Zeatin O-xylosyltransferase): involved in, TAS PMID:10364407

defense response to fungus (biological process, GO:0050832)
- P84869 (Antifungal lectin PVAP): involved in, IDA PMID:16026901

defense response to virus (biological process, GO:0051607)
- eIF4E (Eukaryotic translation initiation factor 4E-1): involved in, ISS

glycoprotein biosynthetic process (biological process, GO:0009101)
- ZOX1: involved in, IDA PMID:10364407

polysaccharide catabolic process (biological process, GO:0000272)
- P84708 (Chitinolytic alpha-amylase inhibitor PvCAI): involved in, IDA PMID:16213488

seed maturation (biological process, GO:0010431)
- P23958 (Probable aquaporin TIP-type alpha): involved in, TAS PMID:9701570

translational initiation (biological process, GO:0006413)
- eIF4E: involved in, ISS

cytoplasm (cellular component, GO:0005737)
- eIF4E: located in, ISS

extracellular region (cellular component, GO:0005576)
- P80366 (Fe(3+)-Zn(2+) purple acid phosphatase): located in, NAS PMID:12054466
- BBI (Bowman-Birk type proteinase inhibitor 2): located in, IDA PMID:4684708

nucleus (cellular component, GO:0005634)
- eIF4E: located in, ISS
- LBA (Leghemoglobin alpha): located in, ISS
- Q41107 (Inositol-3-phosphate synthase): located in, ISS
- O04939 (Leghemoglobin): located in, ISS

vacuolar lumen (cellular component, GO:0005775)
- O24509 (Acid beta-fructofuranosidase): located in, ISS

FAD binding (molecular function, GO:0071949)
- NIA2 (Nitrate reductase [NADH] 2): enables, ISS
- NIA1 (Nitrate reductase [NADH] 1): enables, ISS

RNA binding (molecular function, GO:0003723)
- eIF4E: enables, ISS

acid phosphatase activity (molecular function, GO:0003993)
- P80366: enables, IDA PMID:12054466

alpha-amylase inhibitor activity (molecular function, GO:0015066)
- P84708: enables, IDA PMID:16213488

aspartic-type endopeptidase activity (molecular function, GO:0004190)
- Nod41 (Peptidase A1 domain-containing protein): enables, IMP PMID:21985276

chitinase activity (molecular function, GO:0004568)
- P84708: enables, IDA PMID:16213488

endochitinase activity (molecular function, GO:0008843)
- P84708: enables, EXP PMID:16213488

ferric iron binding (molecular function, GO:0008199)
- P80366: enables, IDA PMID:22943065; enables, IDA PMID:8683579

identical protein binding (molecular function, GO:0042802)
- Q9LL46 (LEA-18): enables, IDA PMID:25271167; enables, EXP PMID:25271167

inositol-3-phosphate synthase activity (molecular function, GO:0004512)
- Q41107: enables, ISS

molybdenum ion binding (molecular function, GO:0030151)
- NIA2: enables, ISS
- NIA1: enables, ISS

phenylalanine ammonia-lyase activity (molecular function, GO:0045548)
- P19142 (Phenylalanine ammonia-lyase class 2): enables, ISS
- P19143 (Phenylalanine ammonia-lyase class 3): enables, ISS
- P07218 (Phenylalanine ammonia-lyase class 1): enables, ISS

serine-type endopeptidase inhibitor activity (molecular function, GO:0004867)
- BBI: enables, IDA PMID:4684708

translation initiation factor activity (molecular function, GO:0003743)
- eIF4E: enables, ISS

zeatin O-beta-D-xylosyltransferase activity (molecular function, GO:0050404)
- ZOX1: enables, IDA PMID:10364407

zinc ion binding (molecular function, GO:0008270)
- P80366: enables, IDA PMID:22943065; enables, IDA PMID:8683579
